Organism: Homo sapiens
Source: Human Phenotype Ontology gene annotations

Genes with this phenotype in their diseases (7):
- COL6A2 (collagen type VI alpha 2 chain): Ullrich congenital muscular dystrophy (ORPHA:75840, very frequent)
- COL6A3 (collagen type VI alpha 3 chain): Ullrich congenital muscular dystrophy (ORPHA:75840, very frequent)
- COL12A1 (collagen type XII alpha 1 chain): Ullrich congenital muscular dystrophy (ORPHA:75840, very frequent)
- RNF13 (ring finger protein 13): RNF13-related severe early-onset epileptic encephalopathy (ORPHA:544503, occasional)
- COL6A1 (collagen type VI alpha 1 chain): Ullrich congenital muscular dystrophy 1A (OMIM:254090); Ullrich congenital muscular dystrophy (ORPHA:75840, very frequent)
- HYAL1 (hyaluronidase 1): mucopolysaccharidosis type 9 (OMIM:601492, 1/3)
- PYCR2 (pyrroline-5-carboxylate reductase 2): PYCR2-related microcephaly-progressive leukoencephalopathy (ORPHA:481152, occasional)

Phenotype: Wrist hypermobility
The ability of the wrist joints to move beyond their normal range of motion.
Identifier: HP:0005072
Synonyms: Hyperextensibility at wrists; Increased laxity of wrists; Increased wrist mobility
Parent terms: is a Small joint hypermobility
